# NR4A1 (nuclear receptor subfamily 4 group A member 1)

Organism: Homo sapiens
Source: ChEA3 tissue library, urinary
Content: genes co-expressed with the factor in samples of this tissue

Co-expressed genes (300):
ZFP36, SLC25A25, ATF3, DUSP1, PER1, CSRNP1, JUND, C11orf96, JUNB, EGR1, BTG2, TAMALIN, IER2, MIDN, FOSB, CEBPD, MAFK, PHF1, GADD45B, ERF, JUN, TRIB1, PPP1R15A, EGR2, LTBP3,
RARA, ARID5A, TNS2, RHOB, MCL1, APBB3, SRF, SERTAD3, FOS, LRCH4, SOCS3, MYO15B, DLL1, VASN, SPSB3, NPEPL1, PLA2G6, SLC22A17, BCL3, KDM6B, ARC, PNPLA7, MAN2C1, MIDEAS, ZNF467,
TAF1C, CASKIN2, GLIS2, CPAMD8, TOB2, ZSCAN18, ZBTB46, OXER1, METRNL, JDP2, MAP1LC3A, NAB2, NUAK2, CRY2, RAB11B, RASD1, SERTAD1, SLC25A29, TSPYL2, HIC1, GTF2IRD2B, SPPL2B, ITPKB, OBSL1, DUSP8,
ADAMTS10, BOC, NFATC4, YJU2B, CHKB, INAFM1, SEMA6C, MBD6, CACNA1H, NXF1, D2HGDH, NPIPB11, PIGQ, DTX3, CRTC1, LMF1, MEF2D, TSPOAP1, NHERF2, SH2B1, RTL5, TLE2, NOP53, FAM193B, PIM3,
CRIP2, ABTB1, FBXW4, PALM, KIF12, GNG7, DENND6B, EPOR, ARHGEF17, ZFP36L1, AC009336.19, EXOC3L2, MAPK8IP1, BCAM, TMEM88, ARHGAP4, HEXD, HDAC5, PPP1R12C, FCGRT, TMEM8B, HIP1R, PITPNM2, RGL3, HSPA12B,
RING1, NR4A3, HOXC10, ADAM33, ADCY5, NOXA1, IER5L, CTSF, HOXD4, KLF4, TBC1D17, AC108448.2, UBALD1, LIMS2, ATG4B, RFX1, DUSP2, SMARCD3, CUEDC1, DMPK, SIX5, CH507-42P11.8, SEMA3B, KLF2, CROCC,
AC138969.4, ZDHHC1, DTX1, ULK1, MATCAP1, CTDSP1, KLF10, WDR13, C17orf107, EBF4, HES1, ZNF362, ACACB, KLF6, NRXN2, SGSM2, GSN, CSRP1, EXD3, PI16, DLG4, YPEL3, PTMS, ASLP1, GAL3ST3,
RGL2, SDR39U1, CLCN7, ZNF513, MYADM, MXD4, ATN1, LCAT, PAX2, SEMA4C, CYGB, TCEA2, ELFN1, PBXIP1, CIRBP, IRF2BPL, USP20, PER2, CASP9, PNRC1, AMY2B, TMEM259, INTS15, RNF44, LAG3,
HSD11B2, VAMP2, RABEP2, SLC26A10P, TRAF4, GBA2, SLC39A13, NISCH, SOBP, ABCA2, CLCNKB, EML3, EMILIN1, ID3, MAPK8IP3, SIDT2, VEGFB, PACS2, OSBPL5, PIM1, FAM107A, EMX1, SSBP4, MTMR9LP, CHRD,
EVA1B, SMIM5, FIZ1, DNAJB1, GABBR1, TSC2, CX3CL1, TMEM72, LRRC75B, CALCOCO1, CALCA, IL11RA, LRRC24, PCED1A, FAM222A, TMEM175, PKDCC, SHC2, TRIM8, CLEC3B, LRRC32, EFHD1, MST1, TMEM94, SMAD7,
NFKBID, AKAP17A, PTGER1, EFEMP2, ADAMTSL2, PIP5K1C, CLASRP, H1-7, LENG8, LCN12, DVL3, PCOLCE, GLI1, GSDMD, VPS28, RNF112, TSPAN7, ZNF358, ASTL, GALT, PPP1R13B, ZFP36L2, RP11-1212A22.4, CDH16, ST6GALNAC4P1,
UBXN6, NR2F1, TSNARE1, INPPL1, IFT140, ECHDC2, IGHV7-81, MICAL1, SELENOO, GLI4, SYNGAP1, UMOD, NFIC, RUSF1, SCARF2, TLE5, DNAJC4, IL17RC, RP5-1187M17.10, RERE, CYS1, GCGR, FBRSL1, SRSF5, CYP2D6
